Organism: Homo sapiens
Source: DisGeNET, all sources
Class: Acquired Abnormality

Score below 0.1, mostly text-mined (6):
- BMP2 (bone morphogenetic protein 2)
- BMP7 (bone morphogenetic protein 7)
- HPT (hypoparathyroidism)
- ABCB1 (ATP binding cassette subfamily B member 1)
- TGFB1 (transforming growth factor beta 1)
- SQSTM1 (sequestosome 1)

Disease: Spinal Stenosis
UMLS: C0037944
